Transcription factor: DMRT3 (doublesex and mab-3 related transcription factor 3)
Species: Homo sapiens
Database: ChEA3 tissue library, osteoblast
Content: genes co-expressed with the factor in samples of this tissue

Co-expressed genes (300):
REXO1L12P, PDCD1, NEUROG1, OR4D1, AC073465.2, MAGEC1, ACTL6B, SSTR3, CDH16, KCNK5, BPIFB4, IL9RP4, OPN1LW, RP11-88I21.1, CALML3, FLT3, CNGA2, IGKV4-1, RP11-167P22.5, RP11-234B24.5, RP11-98L5.4, SLC25A1P3, MTCYBP15, ADAM18, ADIG,
IGLL1, OTX2, OR4B2P, RP1-140K8.3, MAGEB1, CCL14, UNC45B, CABP1, RP11-296L22.7, SPAG6, GOT1L1, OR10G3, IGLL5, SLC32A1, RP11-104H15.12, TBC1D3P7, AC007383.6, NLRP6, UGT8, ANTXRLP1, TMC1, AQP2, DPYSL5, CACNA1S, GAGE2E,
OTOG, KSR2, KRTAP12-2, MSRB1P1, PPP2R2B, ACTRT2, GUSBP10, RP11-388M20.7, FBXW10, FREM2, PDE1B, SBK1, PGLYRP2, RUFY4, CH17-248H7.3, GOLGA6D, MYO1A, MUC2, AKAP8P1, ACTRT1, TTLL8, OR56A4, TCP11X2, CECR2, FOXN4,
AMBN, TRIM72, CT45A5, TMC5, ATP1B2, TINCR, SPTB, MPPED1, GPR32, GAGE2A, SRMP1, HHLA2, LTA, CST9L, CLEC4G, DDX39AP1, SCN4A, MYO7A, SPINK4, KRT18P67, PGM5P2, TRGC1, RP11-586D19.1, TUBBP5, CD22,
DNAJC7, KCNC1, ARHGAP11B, TTC6, NDP, TLX3, ERBB3, FBN3, L2HGDH, TDRD15, ZAN, MYH6, PTK6, RPS6KA5, RASSF6, C2CD3, CCL24, CHRNB4, CTSG, PPP1R1A, ADRA1A, IGHE, C16orf82, AC026150.6, AC008069.2,
SEMA6B, TMC8, GABRP, MUC17, NXF2, OR7E94P, ADGRV1, RP11-720N19.1, CUX2, MAST1, ADGRG5, PNPLA1, MAB21L3, ZNF652P1, RP11-342M1.7, NLRP12, COL20A1, ZNRF4, PTAFR, EPHA10, MUC22, SV2B, DMBX1, LHFPL4, RP11-641A6.5,
USP17L22, SLC4A5, DDX25, CES3, GFRA4, SGSM1, FAM25A, HLA-DPA2, OR52A1, RP11-274M17.1, ST13P14, YWHAQP9, CCDC187, KRT8P2, CFC1, GDA, RASAL1, MARK2P11, NOS2P1, RP11-451H23.2, MUC16, HMGB1P8, HSD17B13, OR2Z1, LMAN1L,
OR10H2, PRR20A, PRR20B, PRR20D, PRR20E, SALL4P2, MUC3A, MAP4K1, ADAM20P3, KRT8P19, LCE2C, HMCN2, DNAH9, OR6B3, RYR1, PRR20C, TLR7, RP1L1, RP11-22N12.2, ASGR2, CRYGB, RP11-688D15.2, CDK5P1, LRRTM4, RP11-62G11.1,
GH1, PGBP, GOLGA6L22, TAAR8, RP11-432M8.2, RP11-432M8.5, RP11-204E4.4, COL28A1, USP17L11, SIGLEC20P, NFAM1, PLA2G4F, AC009299.4, DUX4L17, CAPN11, PRR23B, FFAR3, KLC3, IQCF4P, CDC42BPG, LL0XNC01-16G2.1, CD84, DLGAP3, IDO2, ZNF366,
VPREB1, LOXHD1, LILRA2, CNN2P3, KRTAP12-1, CH17-53B9.4, OR7E41P, OR8B2, RP11-560A7.1, RP11-822E23.5, CD3D, OR7E25P, VN2R3P, OTOP3, IL9RP2, KRTAP10-1, OR51G1, AGXT2, MUC6, ABC7-481722F1.1, ABC9-43961700F1.1, AC000111.4, AC004006.2, AC005034.2, AC005255.6,
AC005626.3, AC007136.1, AC007568.1, AC009965.1, AC010095.6, AC011233.2, AC011513.3, AC016561.1, AC018693.5, AC068831.12, AC073143.1, AC073464.6, AC078899.4, AC078974.2, AC079776.6, AC087499.9, AC090955.5, AC092570.1, AC093698.4, AC104306.4, AC104389.32, AC104698.2, AC104843.4, AC105443.2, AC113618.2,
AC114973.1, AC117947.1, AC130464.1, AC134915.1, AC136352.1, AC136616.2, AC144838.3, AF003529.2, AF146191.8, AF238378.7, AFM, AGGF1P4, AGGF1P7, AL133247.3, AL591704.7, AL591704.9, ANKRD26P2, AP000350.7, AP000358.5, AP000648.6, AP003385.2, APOBEC1, APOBEC3AP1, ARHGAP42P3, ARL2BPP1
